Set: PMC11312265__F2
Species: Homo sapiens
Database: Harmonizome dataset PFOCR Pathway Figure Associations 2024
Description: Signaling cascade of non-canonical Wnt/PCP and Wnt/Ca2+ pathway (Pathway Figure Optical Character Recognition, )
Study: PMC11312265
Link: https://pfocr.wikipathways.org/figures/PMC11312265__F2.html
Set type: pathway
Association: protein-pathway associations extracted from figures in published literature
Measurement: association by literature curation

Genes (10):
- CDC42 (cell division cycle 42)
- CTNNB1 (catenin beta 1)
- DAAM1 (dishevelled associated activator of morphogenesis 1)
- NLK (nemo like kinase)
- PTK7 (protein tyrosine kinase 7 (inactive))
- RAC1 (Rac family small GTPase 1)
- RHO (rhodopsin)
- ROR1 (ROR family WNT receptor 1)
- ROR2 (ROR family WNT receptor 2)
- RYK (receptor like tyrosine kinase)
